Gene set: Motor And Sensory Neuropathy
Species: Homo sapiens
Database: Harmonizome dataset DisGeNET Gene-Disease Associations
Link: https://www.disgenet.org/browser/0/1/0/C4551551
Set type: disease
Association: gene-disease associations curated from genetic association studies
Measurement: genetic association by data aggregation from genome-wide association and other genetic association studies

Genes (7):
- AIFM1 (apoptosis inducing factor mitochondria associated 1)
- AR (androgen receptor)
- PRPS1 (phosphoribosyl pyrophosphate synthetase 1)
- GJB1 (gap junction protein beta 1)
- GJC2 (gap junction protein gamma 2)
- PMP22 (peripheral myelin protein 22)
- GFAP (glial fibrillary acidic protein)
